Organism: Saccharomyces cerevisiae S288C
Source: Gene Ontology annotations
Aspect: molecular function
Evidence codes: IDA direct assay

Genes annotated directly (1):
- PNP1 (purine-nucleoside phosphorylase): enables, IDA PMID:19001417

GO term: inosine nucleosidase activity
Catalysis of the reaction: inosine + H2O = D-ribose + hypoxanthine.
Identifier: GO:0047724
Parent terms: is a purine nucleosidase activity
